developmental and epileptic encephalopathy 44
Caenorhabditis elegans, Alliance of Genome Resources disease annotations

A developmental and epileptic encephalopathy characterized by onset in the first year of life of refractory infantile spasms or myoclonus with developmental stagnation and severe neurologic impairment after seizure onset that has material basis in homozygous or compound heterozygous mutation in the UBA5 gene on chromosome 3q22.

Identifier: DOID:0080424
Synonyms: DEE44; early infantile epileptic encephalopathy 44; EIEE44
Parent terms: is a early infantile epileptic encephalopathy; is a autosomal recessive disease; is a developmental and epileptic encephalopathy
Evidence codes: IEA electronic annotation

Associated genes (1):
- uba-5 (Ubiquitin-like modifier-activating enzyme 5): implicated via orthology, IEA based on UBA5 (Hsa), Uba5 (Dme)
